# mitotic DNA replication checkpoint signaling (GO:0033314)

Organism: Mus musculus
Source: miEAA, GO Annotations indirect mature

microRNAs (22):
- mmu-miR-1195
- mmu-miR-1199-5p
- mmu-miR-125a-3p
- mmu-miR-139-5p
- mmu-miR-15a-5p
- mmu-miR-1946a
- mmu-miR-1946b
- mmu-miR-290a-5p
- mmu-miR-292a-5p
- mmu-miR-298-5p
- mmu-miR-3079-5p
- mmu-miR-3082-5p
- mmu-miR-3089-5p
- mmu-miR-340-5p
- mmu-miR-34b-5p
- mmu-miR-5135
- mmu-miR-546
- mmu-miR-665-3p
- mmu-miR-706
- mmu-miR-709
- mmu-miR-759
- mmu-miR-804
